# Alzheimer's disease 18

Organism: Rattus norvegicus
Source: Alliance of Genome Resources disease annotations
Evidence codes: IEA electronic annotation

An Alzheimer's disease that has material basis in a mutation in the ADAM10 gene on chromosome 15q21.

Associated genes (1):
- Adam10 (ADAM metallopeptidase domain 10): implicated via orthology, IEA based on ADAM10 (Hsa); IEA based on kuz (Dme)

Identifier: DOID:0110050
Synonyms: AD18; Alzheimer's disease 18, late onset; Alzheimer disease 18; late-onset Alzheimer disease-18
Parent terms: is a monogenic disease; is a Alzheimer's disease
